# Abnormal Vertebral Body Morphology MP:0000141

Organism: Mus musculus
Source: Enrichr library MGI Mammalian Phenotype Level 4 2024
Set type: genes associated with a phenotype
Resource: http://www.informatics.jax.org/

Genes (37):
- Traf4 (TNF receptor associated factor 4)
- Hes7 (hes family bHLH transcription factor 7)
- Col1a1 (collagen, type I, alpha 1)
- Loxl3 (lysyl oxidase-like 3)
- Sp3 (trans-acting transcription factor 3)
- Acp2 (acid phosphatase 2, lysosomal)
- Ssbp3 (single-stranded DNA binding protein 3)
- Fzd9 (frizzled class receptor 9)
- Uncx (UNC homeobox)
- Idh2 (isocitrate dehydrogenase 2 (NADP+), mitochondrial)
- KIAA1217
- Notch2 (notch 2)
- T (brachyury, T-box transcription factor T)
- Rpgrip1l (Rpgrip1-like)
- Sh3pxd2a (SH3 and PX domains 2A)
- Gli2 (GLI-Kruppel family member GLI2)
- Psen1 (presenilin 1)
- Psph (phosphoserine phosphatase)
- Pthlh (parathyroid hormone-like peptide)
- Hspg2 (perlecan (heparan sulfate proteoglycan 2))
- MORC2
- Vangl2 (VANGL planar cell polarity 2)
- Chtop (chromatin target of PRMT1)
- Eif2ak3 (eukaryotic translation initiation factor 2 alpha kinase 3)
- Pax1 (paired box 1)
- Mdfi (MyoD family inhibitor)
- Gas1 (growth arrest specific 1)
- Nfix (nuclear factor I/X)
- Col2a1 (collagen, type II, alpha 1)
- Fgfr3 (fibroblast growth factor receptor 3)
- Acan (aggrecan)
- Arhgap1 (Rho GTPase activating protein 1)
- Foxc2 (forkhead box C2)
- Plxnd1 (plexin D1)
- Brd2 (bromodomain containing 2)
- GULOP
- Nkx3-2 (NK3 homeobox 2)
